Organism: Homo sapiens
Source: Probes & Drugs

Targets (7):
- GRIN2A (glutamate ionotropic receptor NMDA type subunit 2A): biochemical pActivity 4.75
- GRIN1 (glutamate ionotropic receptor NMDA type subunit 1): biochemical pActivity 4.75
- GRIN2B (glutamate ionotropic receptor NMDA type subunit 2B): biochemical pActivity 4.75
- GRIN3B (glutamate ionotropic receptor NMDA type subunit 3B): biochemical pActivity 4.75
- GRIN2D (glutamate ionotropic receptor NMDA type subunit 2D): biochemical pActivity 4.75
- GRIN2C (glutamate ionotropic receptor NMDA type subunit 2C): biochemical pActivity 4.75
- GRIN3A (glutamate ionotropic receptor NMDA type subunit 3A): biochemical pActivity 4.75

Compound: PD184090
